Transcription factor: SLC2A4RG (SLC2A4 regulator)
Species: Homo sapiens
Database: ChEA3, ARCHS4 co-expression library
Content: the 300 genes whose expression follows the factor's most closely across public RNA-seq samples

Co-expressed genes (300):
SCRIB, SACK1H, INTS1, DVL1, CENPB, GNB2, AGRN, AKT1, SCAF1, ZNF865, ERF, BCL9L, SLC4A2, TNRC18, SREBF1, PPDPF, IRAK1, PIEZO1, PCNX3, TRAF7, PRKCSH, AKT1S1, CLUH, SLC25A10, ZNF512B,
SSH3, NELFB, U2AF2, ZNF598, INPPL1, GIPC1, NACC1, FBRSL1, ADAM15, RAB1B, LRP5, ARFGAP1, MGAT4B, TMEM259, CAPN15, PTPA, CNOT12, HDGF, PLXNB2, RPS6KA4, MAZ, CIC, CPSF1, ANAPC2, LAMA5,
INF2, MYO1C, PRR12, BAG6, NHSL3, ACTN4, MTA1, PRRC2A, NCOR2, APH1A, NHERF2, REPIN1, ZNF787, CEP170B, CAPNS1, PPP1R14B, ZDHHC8, TAOK2, SH3GLB2, DUS1L, EPS8L2, HNRNPUL1, GRINA, ARHGDIA, PPP1R16A,
PAK4, PKN1, BTBD2, SMARCD2, HSF1, MOGS, IRF2BP1, OGFR, LZTS2, SLC52A2, GANAB, PNPLA2, BCAR1, LMF2, TRIM28, SDF4, PKP3, SAPCD2, PPP6R1, SF3A2, NIBAN2, EPN1, RXRA, EPHB4, PTPRF,
ATN1, TELO2, FASN, KIF1C, ZNF768, ESRRA, MAP2K2, PTPN23, PPP1R12C, G6PD, UPF1, EIF4G1, CASKIN2, CDC42EP1, FBRS, RECQL4, BOP1, CTDNEP1, PGAP6, ATAD3A, CD151, CAPN1, OPLAH, PIK3R2, STRN4,
CIZ1, MROH6, SH3GL1, CORO1B, LRFN4, PRKACA, RPL8, B4GALT2, FBXL19, INO80E, UBALD1, PRPF19, DCAF15, AP1S1, JUP, VARS1, MAFK, ERGIC1, PLEC, TBC1D9B, UBE2M, P4HB, SART1, WIZ, SMG5,
KLF16, LSR, SZRD1, CARM1, HNRNPL, RAVER1, FOXP4, ZMIZ2, LASP1, CANT1, PACSIN3, SNRNP70, ZBTB7B, CPTP, CSNK1G2, ELMO3, NFIC, ANKRD52, MAP3K11, BCAM, RHPN1, SYMPK, BOK, REXO1, SEPTIN9,
NUCB1, SIX5, CUEDC1, FLII, RFNG, NFE2L1, SCYL1, RBBP8NL, MED25, MLLT1, RAI1, SEC16A, PSMD3, KIFC2, DNM2, MARK2, DAZAP1, ARHGAP23, CERS2, EEF1A2, SBNO2, PKD1P1, CDC42BPG, ULK1, ATXN2L,
FAM120A, LTBP3, RHBDF1, NECTIN2, PFKL, DDX54, MINK1, VWA1, TLE5, STARD10, CLPTM1, KMT2B, DVL3, PXN, TPD52L2, SBF1, LSM14B, NDOR1, MIB2, MAP7D1, LMNB2, FASTK, RAB35, STK11, POLRMT,
PTMS, CLASRP, EEF2, USP5, FGFRL1, IMPDH1, LRRC59, LLGL2, RHOT2, EML3, CHTF18, NR2F6, NCLN, ZC3H7B, RAB5C, HSPB1, ZNF358, KIAA2013, GJD3, ISOC2, CHERP, E2F1, SORBS3, SLC38A10, HDLBP,
MYH9, SAMD1, EEF1D, DYNC2I2, NOP9, TKT, CLCN7, RARG, TPRN, CDC42BPB, ARRDC1, RAD23B, ITPR3, GSK3A, SEMA3F, MXD4, ESRP2, TRIM8, CHPF, PLCB3, KDM5C, EMD, SLC1A5, NPEPL1, ZNF777,
HCFC1, FLNA, YKT6, TSPAN17, RPL28, TAF1C, COL18A1, ATP13A1, UBQLN4, GCN1, MAPKAPK2, HNRNPUL2-BSCL2, ACADVL, TSC2, MAST2, TRIP6, GPAA1, XAB2, CHMP4B, LAMB2, NEURL4, SERINC2, TFE3, TMUB1, MACROD1
